Organism: Homo sapiens
Source: Gene Ontology annotations
Aspect: biological process
Evidence codes: IBA biological aspect of ancestor; IDA direct assay; IEA electronic annotation; ISS sequence or structural similarity

Genes annotated directly (5):
- AGMO (alkylglycerol monooxygenase): involved in, IDA PMID:20643956; IBA
- LIPE (lipase E, hormone sensitive type): involved in, ISS
- NCEH1 (neutral cholesterol ester hydrolase 1): involved in, ISS; IEA
- PLAAT3 (phospholipase A and acyltransferase 3): involved in, ISS; IEA
- TMEM86B (transmembrane protein 86B): involved in, IDA PMID:21515882

Further genes annotated to more specific terms (17):
- GNPAT (glyceronephosphate O-acyltransferase)
- DHRS7B (dehydrogenase/reductase 7B)
- SELENOI (selenoprotein I)
- CHPT1 (choline phosphotransferase 1)
- PLA2G4C (phospholipase A2 group IVC)
- PLA2G10 (phospholipase A2 group X)
- AGPS (alkylglycerone phosphate synthase)
- FAR1 (fatty acyl-CoA reductase 1)
- PAFAH1B2 (platelet activating factor acetylhydrolase 1b catalytic subunit 2)
- PLA2G4A (phospholipase A2 group IVA)
- PLA2G6 (phospholipase A2 group VI)
- PAFAH1B1 (platelet activating factor acetylhydrolase 1b regulatory subunit 1)
- PEDS1 (plasmanylethanolamine desaturase 1)
- PLA2G7 (phospholipase A2 group VII)
- PEX7 (peroxisomal biogenesis factor 7)
- LPCAT2 (lysophosphatidylcholine acyltransferase 2)
- PAFAH1B3 (platelet activating factor acetylhydrolase 1b catalytic subunit 3)

GO term: ether lipid metabolic process
The chemical reactions and pathways involving ether lipids, lipids that contain (normally) one lipid alcohol in ether linkage to one of the carbon atoms (normally C-1) of glycerol.
Identifier: GO:0046485
Synonyms: ether lipid metabolism
Parent terms: is a lipid metabolic process
Child terms with annotated genes: ether lipid biosynthetic process (11); platelet activating factor metabolic process (10)
